Organism: Xenopus laevis
Source: Alliance of Genome Resources disease annotations
Evidence codes: IEA electronic annotation

Associated genes (1):
- tbc1d32.L (TBC1 domain family member 32 L homeolog): implicated via orthology, IEA based on TBC1D32 (Hsa)

Disease: orofaciodigital syndrome IX
An orofaciodigital syndrome that is characterized by highly arched palate with bifid tongue, harmartomatous tongue, hypertelorism, telecanthus, strabismus, bifid nasal tip, short stature, bifid halluces, forked metatarsal, polydactyly, mild intellectual deficit and specific retinal abnormalities, and has material basis in autosomal recessive inheritance.
Identifier: DOID:0060382
Synonyms: OFD9; OFDS IX; oral-facial-digital syndrome 9; oral facial digital syndrome, type IX; oral-facial-digital syndrome with retinal abnormalities; orofaciodigital syndrome 9
Parent terms: is a autosomal recessive disease; is a orofaciodigital syndrome; is a Genetic Skin Diseases
